Organism: Homo sapiens
Source: Harmonizome dataset DisGeNET Gene-Disease Associations
Set type: disease
Association: gene-disease associations curated from genetic association studies
Measurement: genetic association by data aggregation from genome-wide association and other genetic association studies

Genes (13):
CSF2, OR10A4, ACE, PAX2, TNF, REN, AGTR1, SERPINE1, NOS2, TGFB1, PTGS2, AGT, CXCL8

Gene list: Non-Obstructive Reflux-Associated Chronic Pyelonephritis (Disorder)
Link: https://www.disgenet.org/browser/0/1/0/C0451718
